porin activity
Homo sapiens, Gene Ontology annotations

Enables the transfer of substances, sized less than 1000 Da, from one side of a membrane to the other. The transmembrane portions of porins consist exclusively of beta-strands which form a beta-barrel. They are found in the outer membranes of Gram-negative bacteria, mitochondria, plastids and possibly acid-fast Gram-positive bacteria.

Identifier: GO:0015288
Synonyms: porin
Parent terms: is a wide pore channel activity
Aspect: molecular function
Evidence codes: IDA direct assay

Genes annotated directly (1):
- BAK1 (BCL2 antagonist/killer 1): enables, IDA (part of intrinsic apoptotic signaling pathway; occurs in mitochondrial outer membrane) PMID:22006182
